Gene set: GOCC_INTERMEDIATE_DENSITY_LIPOPROTEIN_PARTICLE
Species: Mus musculus
Database: MSigDB 2026.2.Mm, GO cellular component
Description: intermediate-density lipoprotein particle
Exact source: GO:0034363

Members (6):
- Apob (apolipoprotein B)
- App (amyloid beta precursor protein)
- Apoc3 (apolipoprotein C-III)
- Apoe (apolipoprotein E)
- Apoc2 (apolipoprotein C2)
- Apoa1 (apolipoprotein A-I)
